# Malignant neoplasm of lung

Organism: Homo sapiens
Source: DisGeNET, curated associations
Class: Neoplastic Process

Associated genes (266):
- BRCA2: score 0.80; CGI, CTD, UNIPROT; 1 papers
- TP53: score 0.80; CGI, CTD; 5 papers
- KRAS (KRas proto-oncogene, GTPase): score 0.70; CGI, CTD, UNIPROT; 33 papers
- BRAF: score 0.60; CGI, CTD; 0 papers
- EGFR: score 0.60; CGI, CTD; 7 papers
- ERCC1: score 0.60; CGI, CTD; 1 papers
- GSTP1: score 0.60; CTD; 1 papers
- PIK3CA: score 0.60; CGI, CTD; 0 papers
- PTEN: score 0.60; CGI, CTD; 2 papers
- STK11 (serine/threonine kinase 11): score 0.60; CTD, UNIPROT; 1 papers
- BAP1: score 0.55; CTD, UNIPROT; 1 papers
- VHL (von Hippel-Lindau tumor suppressor): score 0.53; CTD, UNIPROT; 1 papers
- PPP2R1B: score 0.52; CTD, UNIPROT; 0 papers
- CHRNA3: score 0.50; CTD; 1 papers
- CHRNA5 (cholinergic receptor nicotinic alpha 5 subunit): score 0.50; CTD; 1 papers
- CHRNB4: score 0.50; CTD; 1 papers
- SLC67A1: score 0.50; CGI, CTD; 0 papers
- TP63: score 0.50; CTD; 2 papers
- CHEK2: score 0.50; CTD; 1 papers
- CLPTM1L (CLPTM1 like): score 0.50; CTD; 3 papers
- FEN1: score 0.49; CTD; 1 papers
- RAD52: score 0.45; CTD; 1 papers
- ACTB: score 0.40; CTD; 1 papers
- AKT1: score 0.40; CTD; 3 papers
- APC: score 0.40; CTD; 1 papers
- FAS: score 0.40; CTD; 1 papers
- CCND1: score 0.40; CTD; 2 papers
- CAV1: score 0.40; CTD; 1 papers
- RUNX3: score 0.40; CTD; 1 papers
- CDH13: score 0.40; CTD; 1 papers
- CDKN1A: score 0.40; CTD; 2 papers
- CDKN1B: score 0.40; CTD; 3 papers
- CDKN2A: score 0.40; CTD; 4 papers
- CRP: score 0.40; CTD; 1 papers
- MAPK14: score 0.40; CTD; 1 papers
- CTNNB1: score 0.40; CTD; 1 papers
- CYP1A2: score 0.40; CTD; 1 papers
- CYP1B1: score 0.40; CTD; 1 papers
- CYP2A6: score 0.40; CTD; 6 papers
- CYP2E1: score 0.40; CTD; 2 papers
- CYP24A1: score 0.40; CTD; 1 papers
- ACE: score 0.40; CTD; 1 papers
- EPHX1: score 0.40; CTD; 2 papers
- ERBB2: score 0.40; CTD; 1 papers
- ERBB3: score 0.40; CTD; 1 papers
- ESR1: score 0.40; CTD; 2 papers
- FGFR1: score 0.40; CTD; 1 papers
- FHIT: score 0.40; CTD; 2 papers
- FOXM1: score 0.40; CTD; 2 papers
- GSTM1: score 0.40; CTD; 3 papers
- GSTT1: score 0.40; CTD; 1 papers
- NRG1: score 0.40; CTD; 1 papers
- HRAS (HRas proto-oncogene, GTPase): score 0.40; CTD; 5 papers
- IFNG: score 0.40; CTD; 1 papers
- IL1B: score 0.40; CTD; 2 papers
- IL6: score 0.40; CTD; 1 papers
- IL10: score 0.40; CTD; 1 papers
- MCL1: score 0.40; CTD; 2 papers
- MET: score 0.40; CTD; 1 papers
- MMP1: score 0.40; CTD; 1 papers
- MPO: score 0.40; CTD; 1 papers
- MTHFR: score 0.40; CTD; 1 papers
- MYC: score 0.40; CTD; 2 papers
- OGG1: score 0.40; CTD; 2 papers
- PRKN: score 0.40; CTD; 2 papers
- PCNA: score 0.40; CTD; 1 papers
- SERPINA1: score 0.40; CTD; 1 papers
- MAPK1: score 0.40; CTD; 2 papers
- MAPK3: score 0.40; CTD; 2 papers
- MAP2K7: score 0.40; CTD; 1 papers
- RAF1: score 0.40; CTD; 1 papers
- RARB: score 0.40; CTD; 1 papers
- SOX2 (SRY-box transcription factor 2): score 0.40; CTD; 1 papers
- SOX9: score 0.40; CTD; 1 papers
- SPP1: score 0.40; CTD; 2 papers
- TERT (telomerase reverse transcriptase): score 0.40; CTD; 2 papers
- TGFB1: score 0.40; CTD; 3 papers
- TNF: score 0.40; CTD; 2 papers
- TP73: score 0.40; CTD; 1 papers
- TYMS (thymidylate synthetase): score 0.40; CTD; 2 papers
- XPC (XPC complex subunit, DNA damage recognition and repair factor): score 0.40; CTD; 2 papers
- BECN1: score 0.40; CTD; 2 papers
- IL24: score 0.40; CTD; 2 papers
- RASSF1: score 0.40; CTD; 1 papers
- CD274 (CD274 molecule): score 0.40; CTD; 1 papers
- MIR146A: score 0.40; CTD; 1 papers
- MIR155: score 0.40; CTD; 2 papers
- MIR21: score 0.40; CTD; 1 papers
- MIR31: score 0.40; CTD; 1 papers
- HMOX1: score 0.39; CTD; 2 papers
- TLR4: score 0.39; CTD; 1 papers
- MIR193A: score 0.39; CTD; 1 papers
- DNMT3A: score 0.38; CTD; 1 papers
- EGR1: score 0.38; CTD; 1 papers
- GPX1: score 0.38; CTD; 1 papers
- IL2: score 0.38; CTD; 3 papers
- TGFBR2: score 0.38; CTD; 1 papers
- MIR30A: score 0.38; CTD; 1 papers
- CASP8: score 0.37; CTD; 1 papers
- NOTCH3: score 0.37; CTD; 1 papers
- PRDX1: score 0.37; CTD; 1 papers
- ROBO1: score 0.37; CTD; 1 papers
- SFTPD: score 0.37; CTD; 2 papers
- ANXA2: score 0.36; CTD; 1 papers
- DAPK1: score 0.36; CTD; 1 papers
- DPYD: score 0.36; CTD; 1 papers
- JUN: score 0.36; CTD; 1 papers
- NOS2: score 0.36; CTD; 2 papers
- MIR34B: score 0.36; CTD; 2 papers
- MIR98: score 0.36; CTD; 1 papers
- MIR4435-2HG: score 0.36; CTD; 1 papers
- APOE: score 0.35; CTD; 2 papers
- DDR1: score 0.35; CTD; 1 papers
- CCN2: score 0.35; CTD; 1 papers
- GJA1: score 0.35; CTD; 2 papers
- GCLC: score 0.35; CTD; 1 papers
- PON1 (paraoxonase 1): score 0.35; CTD; 1 papers
- SFTPB: score 0.35; CTD; 1 papers
- PDCD4: score 0.35; CTD; 1 papers
- BIRC5: score 0.34; CTD; 2 papers
- FASLG: score 0.34; CTD; 0 papers
- EFEMP1: score 0.34; CTD; 1 papers
- FGFR2: score 0.34; CTD; 1 papers
- GAST: score 0.34; CTD; 1 papers
- GATA6: score 0.34; CTD; 1 papers
- HES1: score 0.34; CTD; 1 papers
- MARCKS: score 0.34; CTD; 1 papers
- MMP10: score 0.34; CTD; 1 papers
- STAT5A: score 0.34; CTD; 1 papers
- TFRC: score 0.34; CTD; 1 papers
- WNT5A: score 0.34; CTD; 1 papers
- WT1: score 0.34; CTD; 1 papers
- CXCL14: score 0.34; CTD; 1 papers
- PRDX6: score 0.34; CTD; 1 papers
- USP18: score 0.34; CTD; 1 papers
- ERGIC3: score 0.34; CTD; 1 papers
- RTEL1: score 0.34; CTD; 1 papers
- MIR222: score 0.34; CTD; 1 papers
- MIR410: score 0.34; CTD; 1 papers
- ADA: score 0.33; CTD; 1 papers
- JAG1: score 0.33; CTD; 1 papers
- MAP3K8: score 0.33; CTD; 0 papers
- ERCC6: score 0.33; CTD; 1 papers
- FOS: score 0.33; CTD; 1 papers
- GPX3: score 0.33; CTD; 2 papers
- CCN1: score 0.33; CTD; 1 papers
- PTGIS: score 0.33; CTD; 1 papers
- UGT2B17: score 0.33; CTD; 1 papers
- SLC7A5: score 0.33; CTD; 1 papers
- RIOX2: score 0.33; CTD; 1 papers
- RICTOR: score 0.33; CGI; 0 papers
- MIR10A: score 0.33; CTD; 1 papers
- MIR34C: score 0.33; CTD; 1 papers
- BCL2L1: score 0.32; CTD; 1 papers
- CDKN1C: score 0.32; CTD; 2 papers
- FOSB: score 0.32; CTD; 1 papers
- JUNB (JunB proto-oncogene, AP-1 transcription factor subunit): score 0.32; CTD; 2 papers
- JUND: score 0.32; CTD; 1 papers
- NFYA: score 0.32; CTD; 1 papers
- PTMA: score 0.32; CTD; 1 papers
- SLC3A2: score 0.32; CTD; 1 papers
- TTR: score 0.32; CTD; 2 papers
- RAMP2 (receptor activity modifying protein 2): score 0.32; CTD; 1 papers
- SOX30: score 0.32; CTD; 1 papers
- DNAI7: score 0.32; CTD; 1 papers
- DAB2IP: score 0.32; CTD; 1 papers
- APOA1: score 0.31; CTD; 1 papers
- APOC3: score 0.31; CTD; 1 papers
- ATOX1: score 0.31; CTD; 1 papers
- AZGP1: score 0.31; CTD; 1 papers
- CEACAM1: score 0.31; CTD; 1 papers
- CA12: score 0.31; CTD; 1 papers
- CCND2: score 0.31; CGI; 0 papers
- CCNG1: score 0.31; CTD; 1 papers
- CHRNA7: score 0.31; CTD; 1 papers
- EEF2: score 0.31; CTD; 1 papers
- EMX2: score 0.31; CTD; 1 papers
- FGF9: score 0.31; CTD; 1 papers
- GC: score 0.31; CTD; 1 papers
- GJB1: score 0.31; CTD; 2 papers
- IRF1: score 0.31; CTD; 0 papers
- LECT2: score 0.31; CTD; 1 papers
- NOTCH2: score 0.31; CTD; 1 papers
- NPPA: score 0.31; CTD; 1 papers
- PPBP: score 0.31; CTD; 1 papers
- RAD21: score 0.31; CGI; 0 papers
- CCL18: score 0.31; CTD; 1 papers
- SELENOP: score 0.31; CTD; 1 papers
- TEP1: score 0.31; CTD; 1 papers
- SELENBP1: score 0.31; CTD; 1 papers
- DOK2 (docking protein 2): score 0.31; CTD; 1 papers
- CLCA2: score 0.31; CTD; 1 papers
- COX17: score 0.31; CTD; 1 papers
- ADAM28: score 0.31; CTD; 1 papers
- PTPRT: score 0.31; UNIPROT; 0 papers
- HEY1 (hes related family bHLH transcription factor with YRPW motif 1): score 0.31; CTD; 1 papers
- SND1: score 0.31; CTD; 1 papers
- SLCO1B3: score 0.31; CTD; 2 papers
- PYCARD: score 0.31; CTD; 1 papers
- ALX4: score 0.31; CTD; 1 papers
- BHLHE41: score 0.31; CTD; 1 papers
- ANKRD18A: score 0.31; CTD; 1 papers
- MIRLET7BHG: score 0.31; CTD; 1 papers
- MIR127: score 0.31; CTD; 1 papers
- MIR154: score 0.31; CTD; 1 papers
- MIR224: score 0.31; CTD; 1 papers
- MIR370: score 0.31; CTD; 1 papers
- MIR432: score 0.31; CTD; 1 papers
- MIR494: score 0.31; CTD; 1 papers
- MIR487B: score 0.31; CTD; 1 papers
- A2M: score 0.30; CTD; 2 papers
- ANK3: score 0.30; CTD; 1 papers
- SERPING1: score 0.30; CTD; 1 papers
- CALML3: score 0.30; CTD; 1 papers
- CES1: score 0.30; CTD; 2 papers
- CHRNA2: score 0.30; CTD; 1 papers
- CLTB: score 0.30; CTD; 1 papers
- COL6A1: score 0.30; CTD; 1 papers
- CPE: score 0.30; CTD; 1 papers
- DNASE1L3: score 0.30; CTD; 1 papers
- DOK1: score 0.30; CTD; 1 papers
- EFNB2: score 0.30; CTD; 1 papers
- FOSL2: score 0.30; CTD; 1 papers
- GRB7: score 0.30; CTD; 1 papers
- ID3: score 0.30; CTD; 1 papers
- IDS: score 0.30; CTD; 1 papers
- IGBP1: score 0.30; CTD; 1 papers
- MPP1: score 0.30; CTD; 1 papers
- PGGT1B: score 0.30; CTD; 1 papers
- HTRA1: score 0.30; CTD; 1 papers
- RIT1: score 0.30; CGI; 0 papers
- SMARCC1: score 0.30; CTD; 1 papers
- STIM1: score 0.30; CTD; 1 papers
- TSHR: score 0.30; CTD; 1 papers
- TYRP1: score 0.30; CTD; 1 papers
- IL1R2: score 0.30; CTD; 1 papers
- IKBKG: score 0.30; CTD; 1 papers
- PDLIM4: score 0.30; CTD; 1 papers
- RNASET2: score 0.30; CTD; 1 papers
- MAP4K4: score 0.30; CTD; 1 papers
- IER2: score 0.30; CTD; 1 papers
- SECISBP2L: score 0.30; CTD; 1 papers
- IQSEC1: score 0.30; CTD; 1 papers
- SPRY2: score 0.30; CTD; 1 papers
- SMC2: score 0.30; CTD; 1 papers
- EHMT2: score 0.30; CTD; 1 papers
- RCHY1: score 0.30; CTD; 1 papers
- HILPDA: score 0.30; CTD; 1 papers
- SIDT2: score 0.30; CTD; 1 papers
- CHST15 (carbohydrate sulfotransferase 15): score 0.30; CTD; 1 papers
- TMEM45A: score 0.30; CTD; 1 papers
- EAF2: score 0.30; CTD; 1 papers
- AVPI1: score 0.30; CTD; 1 papers
- ATG101: score 0.30; CTD; 1 papers
- DOK3: score 0.30; CTD; 1 papers
- STN1: score 0.30; CTD; 1 papers
- CWH43: score 0.30; CTD; 1 papers
- ACSM1: score 0.30; CTD; 1 papers
- LMNTD1: score 0.30; CTD; 1 papers
- MIR136: score 0.30; CTD; 1 papers
- MIR302D (microRNA 302d): score 0.30; CTD; 1 papers
- MIR369: score 0.30; CTD; 1 papers
- MIR409: score 0.30; CTD; 1 papers
- MIR511: score 0.30; CTD; 1 papers
- MIR938: score 0.30; CTD; 1 papers
- CCAT1: score 0.30; CTD; 1 papers

UMLS: C0242379
